# AMP transport

Organism: Danio rerio
Source: Gene Ontology annotations
Aspect: biological process
Evidence codes: IEA electronic annotation; ISS sequence or structural similarity

The directed movement of AMP, adenosine monophosphate, into, out of or within a cell, or between cells, by means of some agent such as a transporter or pore.

Genes annotated directly (3):
- slc25a42 (solute carrier family 25 member 42): involved in, ISS
- slc25a17l (solute carrier family 25 member 17-like): involved in, IEA
- slc25a17 (solute carrier family 25 member 17): involved in, IEA

Identifier: GO:0080121
Synonyms: adenosine monophosphate transport
Parent terms: is a purine ribonucleotide transport; is a adenine nucleotide transport
